# hypothyroidism

Organism: Homo sapiens
Source: Harmonizome dataset DISEASES Experimental Gene-Disease Association Evidence Scores
Set type: disease
Association: gene-disease associations by integrating evidence from experimental studies
Measurement: genetic association by data aggregation from genome-wide association and other genetic association studies

A deficiency of thyroid hormone. (Experimental Factor Ontology, EFO_0004705)

Genes (14):
FOXE1, RSBN1, SH2B3, VAV3, C6orf15, PDE8B, ZBTB10, INSR, SACS, ASIC2, ZNF804B, CTLA4, C1QTNF6, MTF1
